Organism: Homo sapiens
Source: ChEA3 tissue library, retina
Content: genes co-expressed with the factor in samples of this tissue

Co-expressed genes (300):
ZBTB20, FRYL, DST, BAZ2B, MACF1, RNF169, ARHGEF12, ANKRD36, ADGRV1, ANKRD26P4, HMBOX1, NRXN3, FAT3, RP11-93H12.3, RPS20P5, RP11-154D3.1, IRF2BP2, ANGPTL1, NBEA, RP11-317F20.2, ANKRD36C, RP3-406A7.5, RP11-759A9.2, RP11-408A13.2, THAP12P2,
ZNF292, AMER2, RIMBP3C, AC007312.3, GRM8, TET1, FOXP2, RP11-112L18.1, B3GLCT, ZEB2, CRYBG3, AP000857.2, HMX1, RGS22, INO80D, RP11-606P2.1, FAHD2P1, CFL1P7, RP11-768G7.1, WDFY3, USP34, CXCR6, RP11-545E8.1, BIRC6, PCDH9,
RORB, RP11-657G5.2, AC004945.1, NFIA, NDUFS5P1, RP11-95P9.1, HNRNPDP2, RP11-393I23.3, CTB-179I1.1, RP11-280O24.3, RP11-218C23.1, RP11-648L3.1, PHF3, NEUROD4, KDR, ARID2, CNOT6L, OR9R1P, POU2F1, NPM1P41, RP11-441M10.1, EEPD1, ASH1L, NHLRC2, AC092642.1,
NANOGP4, ZNF638, HES5, AC145141.1, AP000769.1, GAPDHP55, AC136896.2, AC006195.2, SUGT1, ADGRL3, CADPS, ACTG1P18, TEX47, ST18, BLTP1, AC133141.1, CTB-179I1.2, ZNF644, DENND1B, RP11-482L11.1, LCORL, RP11-486G15.1, BARD1, AC000374.1, CAP2P1,
SCAND3P1, IFNK, BTBD8, NRXN1, LRRC7, AC092881.1, ATAD2B, NDUFB11P1, PTPRR, HDAC9, ZNF385D, MAGI2, RP11-82O2.2, PAG1, CSRNP3, DENND4C, RP11-428L21.2, SEMA5B, RREB1, RP11-616L12.4, RP11-598O12.1, XRN1, RP11-289A15.1, AC006461.2, GJE1,
ANKRD36B, RP11-116O11.2, RNF180, STON2, DNAJA1P5, KMT2C, STON1-GTF2A1L, SNTG1, ZBTB37, SPINK7, RP1-209B5.2, TAS2R43, RP11-131K17.1, ERCC6L2, AC159540.14, TASOR, EXOC6B, H1-2, RP11-57B24.2, KDM5A, RP11-744O11.2, HMGN2P30, RP11-311B14.1, AC073109.2, FAM184B,
RP11-174C7.3, RP11-1008M1.1, DMXL1, TET2, AC011998.2, ZNF484, PCM1, SUMO2P8, RP11-373N22.4, PROX1, RPL23AP34, MED13L, RP11-307F22.2, FBXW7, AJAP1, AC000362.1, ERBIN, RP11-335E14.1, PGAM1P9, NIPBL, RPL18P10, QSER1, NOTCH1, CTB-118P15.3, FAM135A,
PTPN2P1, CPLANE1, PCDHGB8P, CNTLN, N4BP2L2, NEDD9, AC007559.1, MBD5, RP11-299A16.1, TMEM256P2, TACR1, ASCL2, PHIP, PTPN4, HEY2, RP11-70K10.2, GXYLT1P3, PRRT4, CENPC, SNX18P4, ILDR2, RP1-28C20.1, RPL17P19, MTND1P21, BTG1,
RP11-780M14.1, HRNR, ZPR1P1, SCAF11, PCDHGB9P, RP11-146D12.6, RP11-327I22.3, TAS2R64P, GCNT1P4, SLC1A7, INVS, YBX1P3, ANKS1B, RP1-134O19.3, RIF1, HECW2, RP11-123C21.2, RP11-57B24.1, PTPRG, PHC3, UNCX, PHB1P13, PCNX1, HMGB1P41, SMLR1,
MYO9A, SERPINE4P, TRIM13, CRB1, NECAP1P2, LIPT1P1, CTD-2119L1.1, MON2, DDX10P1, VCPIP1, VIPR2, SETD2, GRIK2, NEBL, TCF4, CNOT2, RPS8P6, JMJD1C, RP11-20I6.1, XRRA1, RP11-712B9.6, RPS3AP42, LDHAL6DP, SNX13, GADD45G,
ANKRD20A2P, THADA, TAS2R39, RP11-393I2.2, KANSL1L, UBE2L2, SHPRH, CSMD3, GS1-165B14.2, C2CD3, RP11-183E9.2, SNX18P8, PHB1P7, VPS26AP1, PCDHB11, CCNH, STAG1, SNRPEP8, HSPD1P14, MBL2, SYNE2, FBXL4, EPHB2, LRBA, ZNF654,
NRBF2P4, WDR74, RP11-10G15.4, MARCHF1, CEP350, RP11-10A7.1, IGSF9B, HADHAP1, PPP6R3, SMAD2, RP11-665C14.1, AP000925.2, RPL21P32, RP11-195B21.3, RP11-329J18.4, VPS13C, RP11-1023L17.1, CTC-303L1.1, TAS2R30, UBN2, AC006994.1, FNTAP2, DACT2, LRP6, CTD-2530H12.5

Transcription factor: NFIB (nuclear factor I B)
